microRNA set: GBP3
Species: Homo sapiens
Database: miEAA, miRTarBase mature

microRNAs (7):
- hsa-miR-106b-5p
- hsa-miR-17-5p
- hsa-miR-20a-5p
- hsa-miR-20b-5p
- hsa-miR-373-3p
- hsa-miR-519d-3p
- hsa-miR-93-5p
